Voltage-gated calcium channel alpha Cav1.1 (CACNA1S)
Therapeutic Target Database, literature-reported target

Gene: CACNA1S
Synonyms: Voltage-gated calcium channel subunit alpha Cav1.1; Voltage-dependent L-type calcium channel subunit alpha-1S; Calcium channel, L type, alpha-1 polypeptide, isoform 3, skeletal muscle; CACNL1A3; CACN1; CACH1
Class: Voltage-gated ion channel
Function: Pore-forming, alpha-1S subunit of the voltage-gated calcium channel that gives rise to L-type calcium currents in skeletal muscle. Calcium channels containing the alpha-1S subunit play an important role in excitation-contraction coupling in skeletal muscle via their interaction with RYR1, which triggers Ca(2+) release from the sarcplasmic reticulum and ultimately results in muscle contraction. Long-lasting (L-type) calcium channels belong to the 'high-voltage activated' (HVA) group.

Drugs by highest clinical status
Investigative: [3H](+)-cis-diltiazem (inhibitor (gating inhibitor)); FPL64176 (activator); SZ(+)-(S)-202-791 (activator); [3H](-)devapamil (inhibitor (gating inhibitor)); [3H](+)-isradipine (inhibitor (gating inhibitor)); (-)-(S)-BayK8644 (activator)
